# intracellular ph reduction

Organism: Homo sapiens
Source: Harmonizome dataset GO Biological Process Annotations 2015
Set type: biological process

Any process that reduces the internal pH of a cell, measured by the concentration of the hydrogen ion. (Gene Ontology, GO_0051452)

Genes (22):
- ATP6V0A2 (ATPase H+ transporting V0 subunit a2)
- RAB38 (RAB38, member RAS oncogene family)
- SLC11A1 (solute carrier family 11 member 1)
- RAB39A (RAB39A, member RAS oncogene family)
- ATP6V0E1 (ATPase H+ transporting V0 subunit e1)
- FASLG (Fas ligand)
- RAB20 (RAB20, member RAS oncogene family)
- CLCN3 (Cl-/H+ antiporter 3)
- CLN3 (CLN3 lysosomal/endosomal transmembrane protein, battenin)
- TTPA (alpha tocopherol transfer protein)
- TCIRG1 (T cell immune regulator 1, ATPase H+ transporting V0 subunit a3)
- ATP6V0A1 (ATPase H+ transporting V0 subunit a1)
- PPT1 (palmitoyl-protein thioesterase 1)
- ATP6V1H (ATPase H+ transporting V1 subunit H)
- CLN5 (CLN5 lysosomal BMP synthase)
- ATP6V0A4 (ATPase H+ transporting V0 subunit a4)
- CLN6 (CLN6 transmembrane ER protein)
- SLAMF8 (SLAM family member 8)
- CLIC4 (CLIC family member 4)
- ATP6V0E2 (ATPase H+ transporting V0 subunit e2)
- RAB7A (RAB7A, member RAS oncogene family)
- AQP11 (aquaporin 11)

Link: http://amigo.geneontology.org/amigo/term/GO:0051452
